Organism: Homo sapiens
Source: ScType database
Tissue: Eye

Expressed markers (12):
- LHX1 (LIM homeobox 1)
- NTRK1 (neurotrophic receptor tyrosine kinase 1)
- TFAP2B (transcription factor AP-2 beta)
- RCVRN (recoverin)
- CALB1 (calbindin 1)
- PROX1 (prospero homeobox 1)
- LIM2 (lens intrinsic membrane protein 2)
- CALB2 (calbindin 2)
- DLG2 (discs large MAGUK scaffold protein 2)
- Lim1
- ZEB2 (zinc finger E-box binding homeobox 2)
- LIM1

Cell type: Horizontal cells, Eye
